# regulation of endocytosis (GO:0030100)

Organism: Danio rerio
Source: FishEnrichr library GO Biological Process GeneRIF Predicted zscore
Set type: genes predicted for the term from their co-expression with genes already linked to it

Genes (46):
abcc6a, aqp3a, aqp8a.1, bmp10, cavin1b, ccdc80, cd2ap, cfl1l, cldnk, col1a1b, creb3l2, dusp6, egfra, eng, epas1b, gna12a, heg1, hspg2, igf2b, il6st, jupa, kdr, klf2b, klf6a, ltbp3,
lum, mmp14a, mmp14b, mmp2, myo1cb, nfkb2, ntn5, piezo1, ptgdsb.1, qki2, rhoua, slc26a2, sparc, tgfb1a, tgfb3, tnfrsf1a, tp63, twist3, vim, wnk1b, zbtb4
